positive regulation of DNA-templated transcription, elongation
Xenopus laevis, Gene Ontology annotations

Any process that activates or increases the frequency, rate or extent of transcription elongation, the extension of an RNA molecule after transcription initiation and promoter clearance by the addition of ribonucleotides catalyzed by a DNA-dependent RNA polymerase.

Identifier: GO:0032786
Synonyms: positive regulation of DNA-dependent transcription, elongation; positive regulation of transcription elongation, DNA-dependent
Parent terms: is a regulation of DNA-templated transcription elongation; is a positive regulation of DNA-templated transcription
Regulates: positively regulates DNA-templated transcription elongation
Child terms with annotated genes: positive regulation of transcription elongation by RNA polymerase II (10)
Aspect: biological process
Evidence codes: IEA electronic annotation

Genes annotated directly (2):
- supt16h.L (SPT16 homolog, facilitates chromatin remodeling subunit L homeolog): acts upstream of or within, IEA
- supt16h.S (SPT16 homolog, facilitates chromatin remodeling subunit S homeolog): acts upstream of or within, IEA

Further genes annotated to more specific terms (10):
wdr82.S, cdk9.L, wdr82.L, tox4.S, brd4.L, cdk9.S, tox4.L, gtf2f1.L, ppp1r10.S, brd4.S
